# NR5A2 (nuclear receptor subfamily 5 group A member 2) (part 1 of 3)

Organism: Homo sapiens
Source: GTRD 20.06
Method: at least one ChIP-seq meta-cluster of the factor in the promoter, -1000 to +100 bp from the transcription start site

Bound genes (6133):
AAAS, AAGAB, AAMP, AARS2, AASDH, AASS, AATBC, ABCA1, ABCA11P, ABCA13, ABCA15P, ABCA17P, ABCA3, ABCA5, ABCB10, ABCB5, ABCB6, ABCB8, ABCB9, ABCC11, ABCC3, ABCC4, ABCC5, ABCC5-AS1, ABCE1,
ABCF1, ABCF3, ABCG1, ABHD11, ABHD12, ABHD12B, ABHD14A, ABHD14A-ACY1, ABHD14B, ABHD17B, ABHD3, ABHD4, ABHD5, ABRAXAS1, ABT1, ABTB2, AC000035.1, AC002310.4, AC002470.1, AC003101.2, AC004241.4, AC004492.1, AC004542.1, AC004672.2, AC004771.4,
AC004908.3, AC005041.3, AC005070.3, AC005225.2, AC005323.1, AC005332.1, AC005479.2, AC005606.2, AC005609.4, AC005618.1, AC005746.2, AC005921.2, AC006064.1, AC006111.1, AC006238.1, AC006482.1, AC006504.7, AC006511.4, AC007250.1, AC007375.3, AC007834.1, AC007849.1, AC008083.3, AC008264.2, AC008403.3,
AC008443.4, AC008569.1, AC008572.1, AC008622.2, AC008763.1, AC008764.5, AC008840.1, AC008875.1, AC008883.2, AC008897.2, AC008937.3, AC008948.1, AC008966.2, AC009054.1, AC009093.4, AC009097.4, AC009119.2, AC009120.2, AC009145.3, AC009154.2, AC009163.6, AC009309.1, AC009495.3, AC009522.1, AC009779.5,
AC009812.1, AC010205.1, AC010273.3, AC010327.5, AC010333.3, AC010336.1, AC010504.1, AC010761.2, AC010913.1, AC011455.1, AC011462.3, AC011747.2, AC011891.2, AC012038.2, AC012307.1, AC012317.1, AC012409.4, AC012557.1, AC012557.2, AC012615.1, AC012645.4, AC013356.2, AC013394.1, AC013451.2, AC015712.7,
AC015813.1, AC015813.4, AC015845.2, AC015912.1, AC015923.1, AC016027.1, AC016229.2, AC016257.1, AC016405.2, AC016586.1, AC016737.2, AC016738.1, AC016773.1, AC016876.3, AC018442.2, AC018521.2, AC018653.1, AC019254.1, AC020891.1, AC020891.2, AC020891.3, AC021016.3, AC021035.1, AC021483.1, AC021483.2,
AC022007.1, AC022441.1, AC023300.1, AC023442.3, AC023469.1, AC023906.3, AC024028.1, AC024619.1, AC024941.1, AC025280.1, AC025287.2, AC025566.1, AC025580.3, AC026124.2, AC026191.1, AC026320.1, AC026355.2, AC026461.3, AC027243.1, AC027243.2, AC027277.2, AC027514.1, AC027801.1, AC027801.3, AC034102.3,
AC036214.2, AC040914.1, AC062004.1, AC063962.1, AC064836.3, AC064852.1, AC068389.3, AC068492.1, AC068790.2, AC072062.1, AC073263.2, AC073283.2, AC073626.1, AC073896.4, AC073964.1, AC074044.1, AC074050.3, AC074286.1, AC079305.1, AC079313.2, AC079790.1, AC079834.2, AC080078.2, AC083841.2, AC083843.2,
AC084346.1, AC087289.4, AC087289.5, AC087620.1, AC087749.2, AC089984.1, AC090517.2, AC090617.3, AC090679.2, AC090971.5, AC091544.4, AC091564.6, AC092134.1, AC092162.2, AC092567.1, AC092720.1, AC092757.3, AC092944.1, AC093249.2, AC093292.1, AC093512.1, AC093620.1, AC093702.1, AC093732.2, AC096577.1,
AC096920.1, AC096947.1, AC097372.1, AC098934.4, AC099313.1, AC099508.1, AC099524.1, AC100793.2, AC100835.1, AC103853.2, AC103952.1, AC104187.1, AC104461.1, AC104472.1, AC104961.1, AC105137.2, AC106789.1, AC106791.2, AC107308.1, AC108142.1, AC108482.1, AC108751.4, AC110023.1, AC110921.1, AC113167.1,
AC113346.1, AC113608.2, AC114401.1, AC114956.3, AC116021.1, AC116025.2, AC120498.9, AC123905.1, AC124067.4, AC125603.1, AC125603.3, AC126696.1, AC127537.1, AC128687.2, AC129510.1, AC130415.1, AC131235.3, AC133550.3, AC133552.5, AC133634.1, AC135050.5, AC135178.4, AC138123.1, AC142472.1, AC145285.3,
AC145285.6, AC233992.3, AC239803.1, AC244517.9, ACACA, ACACB, ACAD9, ACADSB, ACAP2, ACAP3, ACBD4, ACHE, ACIN1, ACLY, ACOT6, ACOT7, ACOT8, ACOX1, ACP3, ACP6, ACSL1, ACSL6, ACSS1, ACSS2, ACTB,
ACTG1P25, ACTMAP, ACTN2, ACTN3, ACTR10, ACTR1A, ACTR3, ACTR6, ACY1, ACYP1, ADAMTS3, ADAMTSL1, ADAP1, ADAP2, ADARB1, ADARB2, ADCY3, ADCY4, ADD1, ADGRE5, ADGRG6, ADH1B, ADI1, ADIPOR1, ADIPOR2,
ADIRF, ADISSP, ADNP, ADNP-AS1, ADO, ADORA1, ADORA2A-AS1, ADORA3, ADRM1, AEN, AF001548.1, AF064860.1, AF111169.2, AFAP1, AFF1, AFG1L, AFG3L2, AFMID, AGA, AGAP2, AGBL5, AGBL5-AS1, AGFG2, AGGF1, AGKP2,
AGPAT1, AGPAT5, AGR2, AGTPBP1, AGTR1, AGXT, AHCTF1, AHCY, AHCYL1, AHCYL2, AHSA1, AHSA2P, AIF1L, AIFM2, AIMP2, AJ003147.1, AJ003147.2, AJ009632.2, AJUBA, AK1, AK2, AK3, AK7, AKAP1, AKAP1-DT,
AKAP10, AKAP11, AKAP13, AKAP2, AKAP5, AKAP8L, AKAP9, AKNA, AKR1A1, AKR1C3, AKR1C8, AKR1E2, AKT1S1, AKT2, AL008718.2, AL022313.2, AL022315.1, AL022323.2, AL022724.2, AL023806.1, AL031280.1, AL034548.1, AL049612.1, AL049794.2, AL049812.2,
AL049840.4, AL050403.2, AL109614.1, AL109945.1, AL117382.2, AL121761.1, AL121790.2, AL121829.2, AL132642.1, AL132712.1, AL133342.1, AL133353.1, AL133410.1, AL136115.1, AL136131.2, AL136295.2, AL136298.1, AL136982.7, AL138760.1, AL138831.2, AL138966.2, AL139099.1, AL139120.1, AL139349.1, AL139412.1,
AL157392.3, AL157392.5, AL157400.5, AL157813.1, AL158152.2, AL158835.2, AL160313.1, AL160408.4, AL160411.1, AL161716.1, AL161757.3, AL161785.3, AL161937.1, AL162171.1, AL162274.1, AL162713.1, AL353708.3, AL353803.2, AL353803.5, AL354733.2, AL354892.1, AL354892.2, AL356310.1, AL356488.2, AL356753.1,
AL357033.3, AL358472.4, AL358790.1, AL358933.1, AL359258.2, AL359878.1, AL360012.1, AL360268.2, AL360270.3, AL365436.2, AL390061.1, AL390195.1, AL392046.1, AL445222.1, AL449266.1, AL451069.2, AL451085.1, AL512274.1, AL513185.1, AL513211.1, AL513321.2, AL589765.2, AL590666.3, AL592146.1, AL592430.2,
AL592494.2, AL596094.1, AL627171.1, AL645941.1, AL645941.3, AL671710.1, AL731555.1, AL731577.2, ALDH1A2, ALDH1L1, ALDH3A1, ALDH3A2, ALDH3B2, ALDH4A1, ALDOA, ALDOC, ALG5, ALG8, ALG9, ALKBH1, ALKBH2, ALKBH3, ALKBH7, ALLC, ALOX15P2,
ALOXE3, AMER1, AMN1, AMN1-AS1, AMZ1, AMZ2, AMZ2P1, ANAPC10, ANAPC15, ANAPC5, ANAPC7, ANK2, ANK3, ANKDD1B, ANKHD1, ANKHD1-DT, ANKHD1-EIF4EBP3, ANKMY1, ANKRD11, ANKRD11-AS2, ANKRD13A, ANKRD16, ANKRD17, ANKRD23, ANKRD28,
ANKRD29, ANKRD36BP2, ANKRD37, ANKRD39, ANKRD40, ANKRD50, ANKRD9, ANKS1B, ANKUB1, ANLN, ANO10, ANO4, ANO6, ANP32B, ANP32D, ANTKMT, ANTXR1, ANTXRL, ANXA1, ANXA11, ANXA2, ANXA5, ANXA6, AOPEP, AOX1,
AP000424.2, AP000757.2, AP000944.1, AP001107.3, AP001157.1, AP001160.3, AP001178.3, AP001267.1, AP001267.2, AP001269.4, AP001453.2, AP001619.1, AP001781.1, AP001972.1, AP002360.3, AP002761.2, AP002761.4, AP002815.1, AP003068.3, AP003071.1, AP003438.1, AP003472.2, AP003555.1, AP003774.1, AP006623.1,
AP1AR, AP1B1, AP1G1, AP1G2, AP3B1, AP3B2, AP3S1, AP4S1, AP5M1, APBB2, APCDD1L-DT, APEX1, APH1A, APH1B, APMAP, APOL2, APOL3, APOLTP, APOM, APPL2, APRT, APTX, AQP3, AQP5, AQP5-AS1,
ARAP1, ARB2A, ARF3, ARFGAP2, ARFGAP3, ARFIP1, ARFRP1, ARG2, ARGFX, ARHGAP1, ARHGAP12, ARHGAP15, ARHGAP21, ARHGAP22, ARHGAP24, ARHGAP26, ARHGAP31-AS1, ARHGAP4, ARHGAP45, ARHGEF1, ARHGEF10L, ARHGEF12, ARHGEF16, ARHGEF19, ARHGEF2,
ARHGEF25, ARHGEF28, ARHGEF33, ARHGEF37, ARHGEF40, ARID1A, ARID2, ARID3A, ARID5B, ARIH1, ARL1, ARL14EPL, ARL2BP, ARL4D, ARL5A, ARL8B, ARLN, ARMC10, ARMC5, ARMH4, ARNT2, ARPC5, ARPC5L, ARRDC1, ARRDC2,
ARRDC4, ARSB, ARSG, ARSK, ART5, ASAH1, ASAP2, ASB7, ASCC2, ASIC3, ASNS, ASPA, ASPH, ASPM, ASS1, ASTN1, ASXL2, ATAD1, ATAD2, ATF1, ATF2, ATF5, ATF7, ATF7-NPFF, ATG12,
ATG14, ATG16L1, ATG16L2, ATG4D, ATG5, ATG7, ATG9B, ATIC, ATL3, ATM, ATP10D, ATP13A3, ATP13A4, ATP1A1, ATP1B1, ATP2A1, ATP2A1-AS1, ATP2B1-AS1, ATP2B4, ATP2C2, ATP5F1B, ATP5F1C, ATP5F1E, ATP5MC1, ATP5MC2,
ATP5MC3, ATP5ME, ATP5MF, ATP5MF-PTCD1, ATP5MG, ATP6V0CP3, ATP6V1A, ATP6V1C1, ATP6V1D, ATP6V1E2, ATP6V1FP2, ATP6V1G2, ATP6V1G2-DDX39B, ATP6V1H, ATP7B, ATP8B3, ATP9B, ATPSCKMT, ATRNL1, ATXN1L, ATXN2, ATXN2L, ATXN3, ATXN7, ATXN7L1,
AURKA, AURKAIP1, AVIL, AVL9, AVPI1, AVPR1A, AXDND1, AXIN2, AZI2, B3GALNT1, B3GALNT2, B3GALT5, B3GALT5-AS1, B3GALT6, B3GALT9, B3GNT2, B4GALT4, B4GALT5, B4GALT7, B9D1, BAG5, BAG6, BAHCC1, BANF1, BANK1,
BANP, BARD1, BARHL2, BATF, BATF3, BAZ2A, BBC3, BBS1, BCAP29, BCAR1, BCAR3, BCAS1, BCAS3, BCDIN3D, BCKDHA, BCL2, BCL2L1, BCL2L11, BCL2L14, BCL2L2, BCL2L2-PABPN1, BCL3, BCL6, BCL6B, BCL7B,
BCL9, BCLAF1, BDH1, BDKRB1, BECN1, BFAR, BHLHE40, BHLHE40-AS1, BICDL1, BIRC5, BIRC7, BISPR, BLCAP, BLM, BLMH, BLNK, BLOC1S1, BLOC1S5, BLTP3B, BLTP3B-DT, BMF, BMP4, BMP8B, BMPR1A, BMPR1B,
BMS1, BMS1P4, BMS1P4-AGAP5, BNIP1, BNIP3, BOLA1, BOLA3, BOLA3-DT, BOP1, BORA, BRAP, BRCC3, BRD2, BRF2, BRI3BP, BRINP2, BRINP3, BRINP3-DT, BRIP1, BRK1, BRME1, BRPF1, BRWD1, BSG, BST2,
BTBD1, BTBD10P1, BTBD18, BTBD19, BTBD3, BTD, BTG2, BTG2-DT, BTK, BTN2A3P, BUB1, BUD31, BZW1, BZW1-AS1, C10orf143, C10orf67, C10orf88, C10orf95-AS1, C11orf24, C11orf40, C11orf68, C12orf42, C12orf57, C12orf75, C14orf119,
C14orf39, C14orf93, C15orf40, C15orf61, C17orf75, C19orf25, C19orf33, C19orf38, C1GALT1, C1orf21, C1orf220, C1orf226, C1orf50, C1QBP, C1QTNF6, C2, C2CD2, C2CD3, C2CD5, C2orf68, C2orf76, C2orf92, C4orf33, C4orf36, C4orf46,
C5AR2, C5orf24, C6orf141, C6orf52, C6orf62, C7, C8orf48, C8orf76, C8orf82, C9orf85, CA11, CA12, CA2, CAB39, CABLES1, CABLES2, CABYR, CACNA1A, CACNA1G-AS1, CACUL1, CACYBP, CADPS, CADPS2, CALM1, CALM2,
CALML4, CALU, CAMK2D, CAMP, CAMTA1, CAMTA2, CAND1, CANT1, CANX, CAP1P2, CAP2, CAPN11, CAPN12, CAPN14, CAPN15, CAPN8, CAPRIN2, CAPZA2, CARD10, CARD14, CARD19, CARHSP1, CARMIL1, CARMIL2, CARS2,
CASC11, CASKIN2, CASP2, CASP7, CASTOR3P, CAT, CATSPERD, CATSPERE, CATSPERG, CATSPERQ, CBFA2T2, CBFA2T3, CBLN3, CBR1, CBR4, CCAR1, CCDC102A, CCDC102B, CCDC106, CCDC107, CCDC12, CCDC122, CCDC126, CCDC137, CCDC14,
CCDC148, CCDC159, CCDC163, CCDC167, CCDC174, CCDC177, CCDC183, CCDC186, CCDC191, CCDC197, CCDC28A, CCDC28A-AS1, CCDC33, CCDC51, CCDC57, CCDC6, CCDC66, CCDC77, CCDC78, CCDC85C, CCDC88B, CCDC88C, CCDC88C-DT, CCDC9, CCDC92B,
CCDC9B, CCN3, CCN5, CCNA2, CCNB2, CCND1, CCNE1, CCNF, CCNH, CCNJ, CCNL1, CCNP, CCNT1, CCNYL1, CCPG1, CCT5, CCT7, CCT8, CD101-AS1, CD160, CD164, CD22, CD247, CD274, CD276,
CD2AP, CD36, CD37, CD46, CD55, CD58, CD59, CD68, CD99L2, CD99P1, CDADC1, CDC123, CDC16, CDC25B, CDC26, CDC27, CDC34, CDC42, CDC42BPG, CDC42EP1, CDC42SE1, CDC42SE2, CDC50A, CDCA2, CDCA3,
CDCA4, CDCA7L, CDCA8, CDH13-AS2, CDH15, CDH24, CDH26, CDH3, CDH7, CDHR2, CDHR3, CDIP1, CDK10, CDK13, CDK18, CDK2, CDK20, CDK4, CDK5, CDK5RAP1, CDK5RAP2, CDK5RAP3, CDK9, CDKL2, CDKN2AIP,
CDKN3, CDS1, CDYL2, CEACAM16-AS1, CEBPB, CEBPB-AS1, CELF1, CELF3, CELSR1, CELSR2, CELSR3, CENPA, CENPB, CENPBD1P, CENPF, CENPM, CENPN, CENPO, CENPP, CENPQ, CEP112, CEP128, CEP164, CEP170B, CEP290,
CEP295, CEP41, CEP63, CEP68, CEP70, CEP76, CEP85L, CEP89, CEP95, CEPT1, CERS2, CES5A, CETN3, CFAP20, CFAP221, CFAP276, CFAP299, CFAP45, CFAP57, CFAP65-AS1, CFAP68, CFAP69, CFAP70, CFAP74, CFAP91,
CFAP96, CFAP97, CFDP1, CFLAR, CGGBP1, CGN, CGRRF1, CHCHD1, CHCHD10, CHCHD6, CHD1L, CHD3, CHD9, CHDH, CHEK2, CHFR, CHI3L2, CHILL1, CHKA, CHMP1B, CHMP4C, CHN1, CHP1, CHPT1, CHRAC1,
CHRM1-AS1, CHRNA5, CHRNB4, CHSY1, CHUK, CHURC1, CHURC1-FNTB, CIAO3, CIART, CIBAR1, CIBAR1-DT, CIDECP1, CIDECP2, CIITA, CIMIP6, CIP2A, CIRBP, CISD1, CISD2, CIT, CITED2, CKAP2L, CKAP4, CKAP5, CKB,
CKLF, CKLF-CMTM1, CKS2, CLASP2, CLCA2, CLCC1, CLCN2, CLCN6, CLCN7, CLDN11, CLDN12, CLDN14, CLDN19, CLDN23, CLHC1, CLIC1, CLIP4, CLK2, CLK4, CLMP, CLN6, CLN8, CLN8-AS1, CLNK, CLNS1A,
CLOCK, CLPTM1LP1, CLPX, CLSTN3, CLTC, CLUL1, CMAS, CMC1, CMIP, CMTR1, CMYA5, CNEP1R1, CNIH1, CNIH3, CNIH3-AS2, CNKSR2, CNNM3, CNOT1, CNOT11, CNOT2, CNOT4, CNOT6, CNOT6L, CNOT9, CNTD1,
CNTLN, CNTN1, CNTNAP2, CNTRL, COA1, COA7, COA8, COCH, COL13A1, COL14A1, COL1A1, COL1A2, COL21A1, COL22A1, COL9A1, COLEC10, COLQ, COMMD10, COMMD6, COMT, COMTD1, COP1, COPE, COPS4, COPS7A,
COPS7B, COPZ1, COQ5, COQ7, COQ7-DT, COQ8A, CORO2A, CORO7, COSMOC, COTL1, COX17, COX18, COX20, COX4I1, COX5B, COX7A2L, COX7C, COX8A, CP, CPA3, CPD, CPEB1, CPEB4, CPNE1, CPNE2,
CPNE3, CPNE4, CPNE5, CPNE7, CPQ, CPSF1, CPSF2, CPT1A, CR1L, CR2, CRABP1, CRACD, CRACR2B, CRAT37, CRBN, CREB3L4, CRELD1, CREM, CRIP1P1, CRIP2, CRISPLD2, CRKL, CROT, CRPPA, CRTC3,
CRTC3-AS1, CRY2, CRYBB3, CRYGEP, CS, CSDE1, CSE1L, CSF1R, CSGALNACT2-DT, CSMD3, CSNK1G3, CSPG4, CSPG4BP, CSRP1, CSRP1-AS1, CST3, CST5, CSTF1, CSTF3, CSTF3-DT, CSTPP1, CTB-30L5.1, CTBP1, CTBP2, CTBP2P4,
CTDSP1, CTDSP2, CTDSPL2, CTNNA1, CTNNBL1, CTSA, CTSB, CTSD, CTSK, CTSS, CTU2, CUEDC1, CUEDC2, CUL9, CUTA, CUTC, CWC22, CWF19L2, CXCL13, CXCL8, CYB561, CYB561A3, CYB561D2, CYB5B, CYB5D1,
CYC1, CYCS, CYFIP1, CYP1B1, CYP1B1-AS1, CYP24A1, CYP2C8, CYP2R1, CYP2W1, CYP3A43, CYP4F22, CYP4F3, CYP51A1, CYREN, CYRIB, CYTH1, DAAM1, DAGLB, DANCR, DAO, DAP-DT, DARS1-AS1, DAXX, DAZAP2, DBF4,
DBI, DBP, DCAF10, DCAF11, DCAF13, DCAF16, DCAF17, DCAF4, DCLK2, DCLRE1A, DCLRE1C, DCP2, DCTN1, DCTN4, DCTN5, DCUN1D4, DCUN1D5, DDB1, DDB2, DDIT3, DDIT4, DDR1, DDX10, DDX11, DDX19B,
DDX23, DDX25, DDX28, DDX39B, DDX41, DDX47, DDX5, DDX50, DDX59, DDX60L, DEAF1, DECR1, DEF6, DELE1, DENND1B, DENND1C, DENND2B, DENND3, DENND4B, DENND5B-AS1, DEPDC5, DERL3, DET1, DGAT1, DGAT2,
DGAT2-DT, DGKA, DGLUCY, DHCR7, DHFR2, DHODH, DHRS7B, DHX15, DHX29, DHX33, DHX40, DHX9, DIABLO, DIAPH1, DIMT1, DIP2A, DIP2B, DIP2C-AS1, DIPK1B, DIPK2A, DIS3L, DKKL1, DLC1, DLD, DLG1,
DLG3, DLGAP1, DLGAP4, DLGAP5, DLK1, DLX2, DLX6, DMAC2L, DMC1, DMGDH, DMPK, DMRT2, DMTF1, DMTF1-AS1, DMTN, DMXL1, DNA2, DNAAF11, DNAAF5, DNAH11, DNAH14, DNAH2, DNAH3, DNAH7, DNAJA2,
DNAJA2-DT, DNAJA3, DNAJB11, DNAJB12, DNAJB9, DNAJC11, DNAJC27, DNAJC27-AS1, DNAJC28, DNAJC5B, DNAJC6, DNAJC7, DNAL1, DNASE1, DNM1, DNMT1, DNMT3A, DNPEP, DNPEP-AS1, DOC2A, DOCK2, DOCK4, DOCK7, DOK4, DOK7,
DOP1B, DORIP1, DPAGT1, DPF3, DPH3, DPP10, DPP4, DPP8, DPY19L1, DPY19L2P1, DPY19L3, DPY19L4, DRAM2, DRAP1, DRC1, DRC8, DRC9, DSC3, DSCAML1, DSP, DSP-AS1, DST, DTWD1, DTYMK, DUS3L,
DUSP11, DUSP14, DUSP19, DUSP2, DUSP6, DUSP7, DUSP9, DUTP4, DVL3, DYDC1, DYM, DYNC1H1, DYNC2I2, DYNC2LI1, DYNLL1, DYNLT4, DYRK4, DYSF, DZIP3, E2F1, E2F3-IT1, E2F4, E2F6, EAF2, EAPP,
EBAG9, EBF1, EBF2, EBLN3P, EBNA1BP2, EBPL, ECHDC2, ECI1, ECSIT, ECT2, EDC4, EDEM1, EDEM2, EDRF1, EEA1, EED, EEF1A1, EEF1A1P23, EEF1A2, EEF1AKMT2, EEF1B2, EEF1D, EEF1GP4, EEF2, EEF2K,
EFCAB11, EFCAB14, EFCAB6, EFCAB6-DT, EFCAB7, EFHC1, EFHD1, EFL1, EFNA3, EFNA4, EFNA4-EFNA3, EFNB2, EFS, EGF, EGFLAM-AS1, EGLN1, EGLN2, EGLN3, EHBP1, EHD1, EHD3, EHD4-AS1, EHF, EHHADH, EHMT1,
EHMT2, EIF1, EIF1AD, EIF1B, EIF2AK1, EIF2B3, EIF2B5, EIF2D, EIF2S1, EIF2S2, EIF3A, EIF3B, EIF3F, EIF3H, EIF3I, EIF3J-DT, EIF3K, EIF4A2, EIF4E2, EIF4H, EIF5, EIF6, ELF1, ELF2, ELK4,
ELL2, ELMO2, ELMOD3, ELN, ELOB, ELOC, ELOVL1, ELOVL3, EMC1, EMC2, EMC3, EMD, EML1, EML2, EML2-AS1, EML3, EML5, EMP2, ENC1, ENDOV, ENKUR, ENOSF1, ENOX1, ENPP3, ENSG00000100101,
ENSG00000111780, ENSG00000120341, ENSG00000124593, ENSG00000125695, ENSG00000128438, ENSG00000130703, ENSG00000137843, ENSG00000139323, ENSG00000140650, ENSG00000141979, ENSG00000144455, ENSG00000145979, ENSG00000151327, ENSG00000152926, ENSG00000158169, ENSG00000163156, ENSG00000163602, ENSG00000168852, ENSG00000169084, ENSG00000176700, ENSG00000176912, ENSG00000176933, ENSG00000177738, ENSG00000177822, ENSG00000178882,
ENSG00000179082, ENSG00000179141, ENSG00000180071, ENSG00000180385, ENSG00000181135, ENSG00000181355, ENSG00000184012, ENSG00000186184, ENSG00000188280, ENSG00000196295, ENSG00000196605, ENSG00000197536, ENSG00000197912, ENSG00000197943, ENSG00000198106, ENSG00000200304, ENSG00000203706, ENSG00000203709, ENSG00000204860, ENSG00000205622, ENSG00000205794, ENSG00000206120, ENSG00000206417, ENSG00000213025, ENSG00000213160,
ENSG00000213228, ENSG00000213449, ENSG00000213561, ENSG00000213755, ENSG00000213904, ENSG00000214289, ENSG00000214301, ENSG00000214900, ENSG00000215023, ENSG00000215440, ENSG00000215486, ENSG00000215864, ENSG00000216775, ENSG00000218198, ENSG00000218976, ENSG00000218980, ENSG00000219653, ENSG00000220076, ENSG00000221879, ENSG00000221990, ENSG00000223039, ENSG00000223396, ENSG00000223398, ENSG00000223401, ENSG00000223478,
ENSG00000224063, ENSG00000224110, ENSG00000224157, ENSG00000224207, ENSG00000224361, ENSG00000224667, ENSG00000224968, ENSG00000224988, ENSG00000225039, ENSG00000225138, ENSG00000225156, ENSG00000225173, ENSG00000225422, ENSG00000225511, ENSG00000225746, ENSG00000225898, ENSG00000226212, ENSG00000226285, ENSG00000226878, ENSG00000226942, ENSG00000226952, ENSG00000226965, ENSG00000227014, ENSG00000227036, ENSG00000227038,
ENSG00000227068, ENSG00000227110, ENSG00000227141, ENSG00000227175, ENSG00000227203, ENSG00000227242, ENSG00000227361, ENSG00000227383, ENSG00000227482, ENSG00000227486, ENSG00000227589, ENSG00000228201, ENSG00000228236, ENSG00000228238, ENSG00000228288, ENSG00000228350, ENSG00000228450, ENSG00000228481, ENSG00000228616, ENSG00000228624, ENSG00000228667, ENSG00000228700, ENSG00000228839, ENSG00000228917, ENSG00000228918,
ENSG00000228928, ENSG00000229190, ENSG00000229282, ENSG00000229473, ENSG00000229582, ENSG00000229715, ENSG00000230021, ENSG00000230024, ENSG00000230091, ENSG00000230118, ENSG00000230185, ENSG00000230428, ENSG00000230459, ENSG00000230593, ENSG00000230682, ENSG00000230731, ENSG00000230860, ENSG00000230866, ENSG00000231113, ENSG00000231139, ENSG00000231170, ENSG00000231196, ENSG00000231625, ENSG00000231744, ENSG00000231764,
ENSG00000231770, ENSG00000231840, ENSG00000232022, ENSG00000232098, ENSG00000232493, ENSG00000232497, ENSG00000232809, ENSG00000232824, ENSG00000232874, ENSG00000232901, ENSG00000232909, ENSG00000232916, ENSG00000233021, ENSG00000233143, ENSG00000233225, ENSG00000233396, ENSG00000233737, ENSG00000233860, ENSG00000233937, ENSG00000233998, ENSG00000234323, ENSG00000234350, ENSG00000234494, ENSG00000234678, ENSG00000234775,
ENSG00000235083, ENSG00000235084, ENSG00000235214, ENSG00000235594, ENSG00000236021, ENSG00000236459, ENSG00000236480, ENSG00000236504, ENSG00000236519, ENSG00000236591, ENSG00000236617, ENSG00000236777, ENSG00000237139, ENSG00000237276, ENSG00000237301, ENSG00000237396, ENSG00000237436, ENSG00000237590, ENSG00000237609, ENSG00000237848, ENSG00000237854, ENSG00000238022, ENSG00000238045, ENSG00000238268, ENSG00000238290,
ENSG00000239254, ENSG00000239706, ENSG00000239763, ENSG00000239969, ENSG00000240535, ENSG00000240790, ENSG00000241098, ENSG00000241627, ENSG00000241767, ENSG00000241947, ENSG00000242073, ENSG00000242136, ENSG00000242307, ENSG00000243024, ENSG00000243193, ENSG00000243538, ENSG00000243664, ENSG00000244193, ENSG00000244255, ENSG00000244493, ENSG00000244541, ENSG00000244560, ENSG00000244619, ENSG00000244668, ENSG00000244879,
ENSG00000245322, ENSG00000245330, ENSG00000245526, ENSG00000245552, ENSG00000246250, ENSG00000246263, ENSG00000246316, ENSG00000246877, ENSG00000247317, ENSG00000247853, ENSG00000248015, ENSG00000248092, ENSG00000248227, ENSG00000248668, ENSG00000248693, ENSG00000248740, ENSG00000248884, ENSG00000248996, ENSG00000249013, ENSG00000249452, ENSG00000249572, ENSG00000249599, ENSG00000249673, ENSG00000249776, ENSG00000249806,
ENSG00000249820, ENSG00000249898, ENSG00000250222, ENSG00000250256, ENSG00000250264, ENSG00000250403, ENSG00000250529, ENSG00000250642, ENSG00000250705, ENSG00000250740, ENSG00000250886, ENSG00000251209, ENSG00000251298, ENSG00000251301, ENSG00000251348, ENSG00000251427, ENSG00000251445, ENSG00000251458, ENSG00000251520, ENSG00000251537, ENSG00000251608, ENSG00000253125, ENSG00000253172, ENSG00000253266, ENSG00000253422
